Organism: Homo sapiens
Source: Gene Ontology annotations
Aspect: cellular component
Evidence codes: IDA direct assay

Genes annotated directly (2):
- EMC6: located in, IDA PMID:23182941
- ULK1 (unc-51 like autophagy activating kinase 1): located in, IDA PMID:22885598

Further genes annotated to more specific terms (2):
ATG14, ZFYVE1

GO term: omegasome membrane
Any membrane that is part of an omegasome.
Identifier: GO:1903349
Parent terms: is a bounding membrane of organelle; part of omegasome
Child terms with annotated genes: extrinsic component of omegasome membrane (2)
